Organism: Homo sapiens
Source: ChEA3 tissue library, prostate
Content: genes co-expressed with the factor in samples of this tissue

Co-expressed genes (300):
PRKD2, A4GALT, PHF1, PML, STAT6, SRF, HLA-E, RBPMS, FHIP2B, FAM193B, SLC12A4, ZBTB4, NECTIN2, IL4R, FBLN1, PIP5K1C, JUNB, EYA2, SNX33, ADGRA2, SYMPK, CTDSP2, RASD2, SRC, EBF4,
CX3CL1, LCAT, NUCB1, GTPBP1, GABBR1, HDAC5, SHC2, DENND2B, ZSCAN18, WNT5B, CBX7, LIMS2, CNN1, FOSL2, GSN, CYTH1, EPAS1, SAMD4B, TAPBP, ARHGAP23, MYO9B, SORBS3, FGFR1, HSPB8, EVA1C,
KANK1, HDAC7, CD74, CSRNP1, HLA-C, COL27A1, RHBDF1, FOXP4, ARHGEF17, DMPK, ROR2, CCDC120, HLA-B, TNS1, TAGLN, KMT2B, NLRC5, PLXNB2, ACTG2, DLGAP4, C1R, LENG8, LTBP4, WHRN, MAN2C1,
APOL1, ATF6B, SLC8B1, MLLT6, ZFP36L1, TIMP3, PCDHGC3, STING1, ADCY5, TPM2, NXF1, BCL3, TNS2, SPEG, ACTA2, BOC, DOCK6, CIC, ZHX2, HLA-A, SEMA4C, AUTS2, SNRNP70, MYO15B, PLXNB1,
MAU2, SYNPO, PPP1R15A, SLC25A28, CHKB, MBD6, ADAM33, PDLIM4, GAK, DUOX1, SUSD6, NLRP1, ZFP36L2, CEBPD, SHFL, SOCS3, FCGRT, RARA, CRY2, GABRE, GTF2IRD1, KSR1, EPHB6, PER1, BICRA,
ZNF423, YPEL3, BHLHE40, RGS12, PDGFRB, SOD3, GADD45B, ZC3H7B, DTX3, SGSM2, DTX2, NDRG2, ANGPTL2, IGFBP4, NXPH3, KLF4, EMILIN1, PBX2, TUBGCP6, SERPING1, FBXW4, FURIN, C1S, PLIN4, CPXM1,
ELN, ZNF516, CLIP3, PLD2, FGFR2, ARHGAP27, IRF9, TPCN1, CDC42EP4, DMWD, BCAM, KRT15, JPH2, NISCH, FBXO32, CSRP1, RASL12, UBA7, FHL2, LZTS2, AKNA, VANGL2, PIM1, DUSP1, FAM107A,
FLNA, CALCOCO1, EFEMP2, PLEKHO2, SLC27A1, MOB2, PNMA8B, MMP2, PPP1R12C, DTX2P1, FZD7, PPP1R13L, SLC23A2, PIK3IP1, PRSS22, SMTN, TRIM8, C6orf132, CYP27A1, ARHGEF40, MEIS3, TOM1L2, ZFP36, SH3PXD2B, ENG,
SOX13, AOC3, TRPM4, PALLD, MAPK8IP3, TP53INP2, PHYHIP, FBRS, FOS, TTLL3, TMEM63A, TEP1, MTMR3, KANK2, BTN3A1, SFRP1, STAT5A, PLEKHA4, FAIM2, GGT6, MFAP4, CREB3L1, IL3RA, COL15A1, MAFK,
INSR, ETS2, PILRB, FNBP1, PLEKHM1, TCF21, COL18A1, DLL1, SH2B1, NOTCH4, NATD1, NFATC4, PPL, PDLIM7, STOM, CYTH2, STAT5B, JUN, MYL9, TRANK1, SIK3, MATN2, GAS6, ITGA7, PLEKHM1P1,
PKD1P6, DHX58, JUND, SLC24A3, CTDSP1, FOXF1, VAMP2, RAPGEF1, WFDC2, PKD1, LRP1, PXDC1, NGFR, ARRDC2, PCDH1, SYNGR1, CYB5R3, TJAP1, CRISPLD2, IRAG1, VILL, DHRS3, NLGN3, EGR1, ITPKC,
NYNRIN, FBLN5, ARHGAP1, TRPV4, FES, PLEKHG2, TNRC18, ZMIZ2, HES1, ISLR, AEBP1, EGLN2, BGN, CST3, TNXB, ARID5A, PACS1, ZSWIM4, PLXNA3, CRTC3, TAP1, SETD1B, TGFB1I1, DDX39B, PHLDB3

Transcription factor: TEAD3 (TEA domain transcription factor 3)
